Organism: Danio rerio
Source: FishEnrichr library GO Biological Process GeneRIF Predicted zscore
Set type: genes predicted for the term from their co-expression with genes already linked to it

Genes (122):
- actl6a (actin like 6A)
- akap12b (A-kinase anchoring protein 12b)
- alcamb (activated leukocyte cell adhesion molecule b)
- apela (apelin receptor early endogenous ligand)
- arf1 (ARF GTPase 1)
- arf5 (ADP-ribosylation factor 5)
- asb11 (ankyrin repeat and SOCS box containing 11)
- aspm (assembly factor for spindle microtubules)
- aurka (aurora kinase A)
- avd (avidin)
- bmp2b (bone morphogenetic protein 2b)
- brd2a (bromodomain containing 2a)
- cad (carbamoyl-phosphate synthetase 2, aspartate transcarbamylase, and dihydroorotase)
- ccnd1 (cyclin D1)
- ccne1 (cyclin E1)
- cdc25b (cell division cycle 25B)
- cdk2 (cyclin dependent kinase 2)
- cdk9 (cyclin dependent kinase 9)
- cdt1 (chromatin licensing and DNA replication factor 1)
- cdx4 (caudal type homeobox 4)
- cenpw (centromere protein W)
- chd7 (chromodomain helicase DNA binding protein 7)
- cnot8 (CCR4-NOT transcription complex, subunit 8)
- ctcf (CCCTC-binding factor (zinc finger protein))
- ctnna1 (catenin alpha 1)
- cxcr4a (C-X-C motif chemokine receptor 4a)
- cyp26a1 (cytochrome P450 family 26 subfamily A member 1)
- ddx27 (DEAD-box helicase 27)
- ddx39ab (DExD-box helicase 39Ab)
- dhfr (dihydrofolate reductase)
- dhx16 (DEAH-box helicase 16)
- dkc1 (dyskerin pseudouridine synthase 1)
- dpy30 (dpy-30 histone methyltransferase complex regulatory subunit)
- dtl (denticleless E3 ubiquitin protein ligase adapter)
- dvl2 (dishevelled segment polarity protein 2)
- eif4ebp3l (eukaryotic translation initiation factor 4E binding protein 3, like)
- elavl1a (ELAV like RNA binding protein 1a)
- esco2 (establishment of sister chromatid cohesion N-acetyltransferase 2)
- etv4 (ETS variant transcription factor 4)
- ezh2 (enhancer of zeste 2 polycomb repressive complex 2 subunit)
- fbl (fibrillarin rRNA 2'-O-methyltransferase)
- foxh1 (forkhead box H1)
- foxi1 (forkhead box i1)
- gar1 (GAR1 ribonucleoprotein)
- gdf3 (growth differentiation factor 3)
- gspt1l (G1 to S phase transition 1, like)
- hcfc1a (host cell factor C1a)
- hdac1 (histone deacetylase 1)
- hells (helicase, lymphoid specific)
- her1 (hairy-related 1)
- her5 (hairy-related 5)
- her7 (hairy and enhancer of split related-7)
- hes3 (hes family bHLH transcription factor 3)
- id1 (inhibitor of DNA binding 1, HLH protein)
- kri1 (KRI1 homolog)
- lbr (lamin B receptor)
- mapk14a (mitogen-activated protein kinase 14a)
- metap2b (methionyl aminopeptidase 2b)
- mthfd1b (methylenetetrahydrofolate dehydrogenase (NADP+ dependent) 1b)
- mych (myelocytomatosis oncogene homolog)
- naa10 (N-alpha-acetyltransferase 10, NatA catalytic subuni)
- ncapd2 (non-SMC condensin I complex, subunit D2)
- ncaph (non-SMC condensin I complex, subunit H)
- nipblb (NIPBL cohesin loading factor b)
- nolc1 (nucleolar and coiled-body phosphoprotein 1)
- nucleolin (nucleolin multifunctional protein)
- nup62l (nucleoporin 62 like)
- nusap1 (nucleolar and spindle associated protein 1)
- panx1a (pannexin 1a)
- pcna (proliferating cell nuclear antigen)
- pes1 (pescadillo ribosomal biogenesis factor 1)
- pip5k1aa (phosphatidylinositol-4-phosphate 5-kinase, type I, alpha, a)
- plrg1 (pleiotropic regulator 1)
- polr1c (RNA polymerase I and III subunit C)
- polr1d (RNA polymerase I and III subunit D)
- pou5f3 (POU domain, class 5, transcription factor 3)
- prim1 (DNA primase subunit 1)
- prmt6 (protein arginine methyltransferase 6)
- prps1a (phosphoribosyl pyrophosphate synthetase 1A)
- rac1a (Rac family small GTPase 1a)
- racgap1 (Rac GTPase activating protein 1)
- rap1aa (RAP1A, member of RAS oncogene family a)
- rarab (retinoic acid receptor, alpha b)
- ror2 (receptor tyrosine kinase-like orphan receptor 2)
- ruvbl1 (RuvB-like AAA ATPase 1)
- ruvbl2 (RuvB-like AAA ATPase 2)
- ryk (receptor like tyrosine kinase)
- sae1 (SUMO1 activating enzyme subunit 1)
- sall4 (spalt-like transcription factor 4)
- selenoh (selenoprotein H)
- sfrp1a (secreted frizzled-related protein 1a)
- slc16a1b (solute carrier family 16 member 1b)
- slc43a1a (solute carrier family 43 member 1a)
- smad5 (SMAD family member 5)
- smarca4a (SWI/SNF related BAF chromatin remodeling complex subunit ATPase 4a)
- smo (smoothened, frizzled class receptor)
- smyd5 (SMYD family member 5)
- snai1a (snail family zinc finger 1a)
- snu13b (SNU13 homolog, small nuclear ribonucleoprotein b (U4/U6.U5))
- snw1 (SNW domain containing 1)
- sox11b (SRY-box transcription factor 11b)
- sox19a (SRY-box transcription factor 19a)
- sox3 (SRY-box transcription factor 3)
- sp5l (Sp5 transcription factor-like)
- ssrp1a (structure specific recognition protein 1a)
- stm (starmaker)
- tbx16 (T-box transcription factor 16)
- tdgf1 (teratocarcinoma-derived growth factor 1)
- tor1 (torsin family 1)
- tp53 (tumor protein p53)
- ttk (ttk protein kinase)
- uhrf1 (ubiquitin-like with PHD and ring finger domains 1)
- unga (uracil DNA glycosylase a)
- utp25 (UTP25 small subunit processor component)
- vangl2 (VANGL planar cell polarity protein 2)
- vgll4l (vestigial like 4 like)
- vox (ventral homeobox)
- vrtn (vertebrae development associated)
- wdr18 (WD repeat domain 18)
- wdr36 (WD repeat domain 36)
- wee1 (WEE1 G2 checkpoint kinase)
- ybx1 (Y box binding protein 1)

Set: snRNA processing (GO:0016180)
